ZNF418 (zinc finger protein 418)
Homo sapiens, ChEA3 tissue library, colon

Content: genes co-expressed with the factor in samples of this tissue

Co-expressed genes (300):
RP11-419L20.2 BMPR1AP2 RPL21P122 HOATZ HNRNPA1P4 RPSAP16 C19orf44 ZNF229 HNRNPA1P43 EMC3-AS1 HNRNPA3P7 HSPD1P2 PEAK3 SHC3 TMEM150C TRPC1 GTF2IRD2P1 PCDHB10 TRO CR1L PIGFP1 AC006355.3 SYNE3 RP11-953B20.2 RPS3AP50
RP11-331H2.3 RPS10P18 CBX3P7 PDGFRL RPS17P14 FGF8 AC006326.3 CTD-2564P9.3 HAUS1P2 ATP5PDP3 RP4-539M6.18 RP11-180P8.5 SOD1P2 RPL31P1 DYNLL1P5 RP1-161C16.1 RPL7AP56 RP11-1082L8.1 APOOP4 UQCRHP2 RP11-702F3.2 RP11-793K1.1 RP11-325O24.1 AC092570.1 AC002519.6
LL22NC03-75A1.9 ATP5MC1P3 CTD-2186M15.1 TUBB8P3 RP11-316M21.9 PLCL1 PFN1P11 TEX101 CCDC172 AL050303.12 CDC42P2 SERPINB11 RP1-276J11.2 RPL10AP3 RP11-1H15.1 RP1-140K8.2 RPL23P11 FAM220CP RPL26P37 GIMAP3P RP11-67P15.1 USP44 RP11-281J9.1 RP11-332L8.1 R3HDM2P2
PIP5K1P1 FAM209B SLC2A3P2 AC013429.5 RP11-807E13.3 RP11-861E21.3 ALG1L7P RP11-1042B17.1 SVIL2P AC009963.5 RP3-403A15.1 PES1P2 RP11-841C19.1 RPL36AP48 PCNPP5 RP11-673D15.9 LIPI MTND2P29 VDAC1P7 SPCS2P3 CTD-2265D6.2 MTND2P33 C22orf39 RP3-323K23.3 RP11-599B13.9
RP11-312B8.2 RPL21P136 RP11-47G11.2 ADH7 RP11-65E22.2 AC008592.3 PCGF7P MRPS21P1 RP11-710M11.1 RBM43 RP11-126O22.10 UBE2MP1 YWHAZP3 THAP12P8 RP4-633I8.3 POM121L8P RP11-69H7.4 RCC2P4 RP11-392A14.9 VPS25P1 MTCO1P55 IGBP1P1 RP11-724O16.1 RP11-120J4.1 HMGB1P44
XXBAC-B562F10.12 RP11-468H14.1 AC004066.2 RPL29P3 FILIP1 ATP5F1AP8 AC005752.10 AL590762.11 CARNS1 RP11-885L14.1 PHB1P15 RP11-90H3.2 RP11-477G18.2 RP11-446E9.1 RPL23A WI2-89927D4.1 RP11-283C24.2 MTND1P15 AC007237.2 USP50 RP11-490H24.5 OR7A17 RP11-133N21.7 NRBF2P3 RP11-530N7.2
BRD7P5 KB-67B5.12 NPM1P14 RP11-797H7.1 SNRPEP3 HSPE1P6 RP11-154D3.1 COL21A1 USP8P1 AC010886.2 RP11-686D22.7 PCDHB9 RP11-346M5.1 NPM1P36 GABRR2 H3C9P RPL17P26 CTD-2207O23.3 ITPR1 DYNC1I2P1 PPFIA2 AMYP1 CIMAP2 HMGB3P24 AC133965.1
TRAV20 AC013399.3 RP11-120B7.1 VMAC PAIP1P1 BLTP3A RPL23AP3 SPDYA RP11-43P5.1 DCAF8L2 SUDS3P1 PCDHGB5 RP11-411B6.6 AC007229.3 PHB1P16 RP1-37M3.8 TRIM58 KCNAB1 CAND2 KRT79 RBMX PPP1R2P6 HNRNPA1P15 CHEK2P2 RP11-207F8.1
CHRNA1 DPP6 SETP5 LSMEM2 RP11-8P13.1 XRCC6P3 RP11-587D21.1 KCNK12 GHR LRRC10B RP11-701H24.9 RP11-23E10.4 PRELP GOLGA8J SYS1-DBNDD2 RP11-536C10.12 RPL9P31 RPL23AP91 IGKV2-14 LLPHP2 RPL31P41 TM2D1 RPL13 RBMS1P1 MAGED4
ACSM6 CCT5P1 RP11-181C21.4 AC006026.9 RP4-575N6.2 SHLD2P3 CDS2 RNF7P1 AKT3 RP5-849H19.2 CTD-2158P22.1 RP11-136I14.3 ELOCP29 AC009500.2 RP11-232L2.1 RP1-164F3.8 RP11-63K6.1 SRL RP3-467N11.2 AHCYP4 RP11-728C8.1 IHO1 PPP1R42 AFF3 AC140076.1
SESTD1 AC006483.5 CD300LG SUMO2P1 RPL13AP25 HIGD1AP3 RP11-467I20.3 RPS20P25 PCDHA10 NIPAL4 MDFIC FEN1P1 RP5-994D16.12 RP11-382A20.1 AC009414.1 GPR174 EEF1B2P1 NOL8P1 DYNLL1P2 CH17-64J14.4 AKR1B10P2 RP11-188C12.2 KRT18P25 RPL18P11 FSD2
CSRP3 H3P16 OLA1P2 RP11-302F12.2 RPL21 PHB1P9 RP3-486I3.4 LIFR RPSAP31 RP11-118F2.2 INSL3 CROCCP3 HNRNPA3P8 C14orf132 F13A1 AC078899.1 TMEM179 SDHCP4 ZHX3 AC008155.2 ZC4H2 RP11-530I17.2 NPM1P29 RPL37P23 RP6-218J18.2
